Organism: Mus musculus
Source: TFLink, small- and large-scale evidence (part 3 of 4)

Targets, continued:
Cyp2t4, Rab1b, Rab37, Adgrv1, Dnph1, Ap4b1, Slc25a51, Mtres1, Tnfrsf22, Aars2, Wnt10a, Aldh16a1, Ppt2, Nsfl1c, Agbl2, Tubgcp5, Rab29, Sohlh1, Rgs11, Sh3yl1, Mrpl28, Nxnl1, Llph, Sar1b, Fgfrl1,
Hps4, Tspan11, Taf9b, Kcns3, Camk2n1, Tap1, Nudt5, Rnf215, Inppl1, Neto1, Zbtb6, Ilkap, Tnpo1, Azin1, Fbxw11, Orc2, Zfyve16, B9d1, Zbtb17, Crispld2, Ankhd1, Hebp1, Bid, Mysm1, Nagk,
Cacna2d3, Tbx10, Rbm12b2, Tapt1, Rps18-ps6, Rxrg, Oxt, Prr15, Rdh13, Ecsit, Parg, Epha6, Tssc4, Xtbd1, Tex261, Mknk1, Pxdn, Gbp4, Gm9945, Rpusd2, Dnm1, Zfp119a, Smurf2, Eif4b, Riox2,
Lypla2, Dhx9, Nphp3, Tra2a, Wfs1, Clip3, Plekho2, Ctnnb1, Kctd20, Nt5c, Rabepk, Sec61g, Fbxl20, Rbm15, Erg28, Hfm1, Anxa4, Misp3, Poc5, Prdm6, Pkhd1l1, Tsn, Paqr3, Caml, App,
Anxa7, Parvg, Cnp, Eapp, Gal3st3, Adamts20, Gsx1, Ppih, Vstm2l, Trim7, Trf, Haus3, Mbd4, Cyp26a1, Fstl1, Faf1, Prpsap2, Dgkz, Ptpn18, Dmac2l, Tmem229b, Fkbp1b, Setd1b, Kcne1, Wfdc9,
Parn, Atf5, Emc9, Tppp3, Ube3a, Drd1, Cwc27, Lmod1, 4931422A03Rik, Tysnd1, Adgrf3, Ankib1, Rtkn, Stac, Mcmbp, Hexim2, Nr5a2, Grip2, Ppp1r3d, Ctbs, Zpbp, Armh3, St8sia4, Zfp235, Peg10,
Jmjd6, Cth, Akt1s1, Prmt2, Vps36, Ptges2, Naa12, Golga7, Arih2, Mast4, Igsf21, Anpep, Ggps1, Zfp58, Rps6ka4, Cct7, Twf2, Ptdss2, Mast1, Pir, Npy, Plppr2, Ncoa5, Rbfox2, Pygb,
Kyat1, Rps23, Nfatc2ip, Ei24, Rpl15, Xpot, Zmat4, Setbp1, Mgme1, Dynll2, Neil3, Septin5, Igf2bp3, Crybg1, Nbea, Peli1, Dnajc9, Ppp1r16b, Nt5c3, Tgfbr3l, Hip1r, Relb, Kcnb2, Sprn, Sp6,
Mcrip2, Nipal4, Abcf2, Map1a, Spcs1, Eif4a3, Gls, Shisa4, Tnni2, Slc45a4, Nop10, Ankrd2, Tefm, Chordc1, Cald1, Snapc1, Gnptab, Vdac2, Tmem208, Slc19a1, St6galnac2, Gm1123, Bmp2, Entpd7, Rnf19a,
Ppp1r42, Mroh5, Susd4, H1f3, Cnst, Nsmce3, Mob3c, Wipi2, Mt2, Txlnb, Sez6l2, Kcmf1, Nr5a1, Ddx17, Pigl, Ankrd24, Uqcrfs1, Cxcl3, Cpsf7, Frat1, Maskbp3, Rab8b, Rc3h1, Lamtor2, Lysmd2,
Col8a1, Cdh13, Lrrc74b, Med11, Sap30, Cacnb1, Ppfia1, Slc75a1, Slc1a4, Mrpl36, Xrra1, Gga3, C1ql4, Sgsm2, Togaram1, B4galt2, Psmd11, Gdf6, Fcmr, Fads6, Zfp768, Mdm2, Dop1b, Sde2, S1pr5,
Lmbr1l, Brd2, Atp9a, Tdp1, Dnajc27, Magt1, Galr1, Kazn, Nit2, Slc30a7, Rnf130, Hdac11, Nfatc2, Elf1, Cdk7, Krt31, Lamc1, Coq2, Mphosph6, Dnajc21, Zfp354b, Trim24, Foxp1, Lrtm2, Bltp3a,
Notch1, Med9, Ube2j1, Atp5mc1, Irf9, Nlrc5, Tpd52l2, Decr1, Esyt2, Ccdc28a, Dph3, Bspry, Klf11, Ccnt1, Tmem45a, Dda1, Mink1, Spon2, Gpr63, Haao, Cux2, Shfl, Akr1b1, Dmrta1, Atn1,
Gsto2, Clpsl2, Nfib, Pim2, Rtca, B3gnt5, Amacr, Acin1, Nrk, Exog, Styxl1, Ddx46, Zfp830, Rnf181, Spata6l, Gstm6, Ctsl, Mrpl44, Basp1, Kmt5b, Me2, Trrap, Ppp2r1b, H2az2, Nrbp1,
Rhbdd2, Alcam, Asap1, Slc1a5, Ndufb8, Afp, Ttc39b, Sspo, Cfap91, B3gat3, Tnip2, Cd6, Gabbr1, Crkl, Hmx3, Ddx59, Gm5617, Nectin1, Maip1, Phospho2, Clic5, Lrpprc, Vav2, Hsdl2, Sbf2,
Col6a5, Ifih1, Tmprss13, Tax1bp1, Eef1akmt2, Cers5, Plbd1, Chchd5, Nolc1, Atxn3, Cntnap3, Dexi, Rflna, Lztr1, Tbcel, Ppm1k, Tmem38b, Swt1, Gm20708, Marveld2, Cab39l, Mfge8, Cep104, Gps1, Cox6b2,
Lig3, Ache, Evc, Sbspon, Usp32, Stkld1, Npepl1, Aga, Ptrh1, Rplp2, Trim11, Trpm6, Timm8a1, Rec114, Uck1, Tmem139, Atp6v0e, Mllt6, Fbxl2, Rnf135, Rab11fip1, Lrch3, Otud5, Lin9, Mto1,
Ppfia3, Homer1, Tnfrsf12a, Agk, Daxx, Pnpla3, Tubgcp2, Ndufa10, Myc, Siral2, Zfp580, Dipk2a, Alg6, Ebpl, Mfsd1, Trmt112, Neurog1, Ptpn1, Rrp36, Adra2b, Dab1, Ube2v2, Cdca2, Polr1e, Plekhh1,
Med17, Sh3bgr, Abcc8, Mapk1, Gna12, Ghrh, Atf6, Sh2b3, Flot1, Wdr46, Taf1a, Pphln1, Arl5b, Bok, Ccl28, Tcea3, Cplx2, Capn7, Gjb4, Denr, Tbc1d5, Pls1, Elovl3, Zfp975, Ube2r2,
N4bp3, Arid4b, Snx6, Lrrc37a, Vsx1, Ppp1r15b, Lsp1, Ube2e1, Armc9, Pnma1, Garnl3, Polr2k, Mrgbp, Galnt9, Atp5if1, Fbf1, Cmtm6, Fcho1, Lrrcc1, Nkain3, Tmem65, Cep68, Rab3d, Ppp5c, Gpx1,
Glce, Acp2, Tecpr2, Hadh, Soat2, Mki67, Slc26a9, Mgp, Cdyl2, Crip2, Simc1, Rab4b, Dnajc18, Mknk2, Tm9sf3, Pds5a, Fat4, Slc35b1, Maf, Tnfsf13, Satb2, Rpl10, Ehmt2, Ccdc91, Cers6,
Znrf4, Zfp51, Dffa, Fut1, Rad17, Rev3l, Notch3, Fuom, Helb, Gask1a, Ptchd1, Ccnl2, Cd274, Eny2, Tom1l2, Zmym5, Pfdn4, Cd8b1, Efcab3, H2-D1, Mrpl41, Stc2, Abcb1b, Adora1, Krt87,
Slc35e2, Uvssa, Ell, Nsun4, Rfc2, Rbm43, Rhobtb1, Npy5r, Rad21, Hcar1, Ccdc137, Entr1, Ucp1, Nipsnap3b, Mon1a, Tm7sf2, Coa3, Trappc12, Ubac1, Golga1, Phf14, Pam16, Clpb, Tatdn2, Ankrd13c,
Thap1, Rgs12, Extl3, Ccnj, Syndig1l, Nrsn1, Cyp4x1, Angptl2, Zfp128, Map2k6, Rmc1, Srp19, Snap29, Cd3e, Thsd7b, Diablo, Tgfa, Ssrp1, Fen1, Retreg3, Uevld, Ubl5, Polr1g, Grb14, Vkorc1,
Sart1, Bcr, Cops5, Dennd1b, Dmap1, Cep120, Arf4, Tpm1, Brms1, Grcc10, Pth2, Ift81, Dll3, Mtcl1, Caprin1, Spats1, Pdia2, Spry1, Islr2, Csnk1g3, Gtf2e1, Tox2, Gal, Calhm2, Prmt5,
Smg1, Chd6, Gabarapl2, Cpq, Ambra1, Tpx2, Csnk1g2, Nxph1, Ccser1, Gabrd, Tlnrd1, Mvk, Epb41l3, Celf2, Il4ra, Kif16b, Ninj1, Pkn3, Myf5, Mccc1, Comt, Mcub, Gfra1, Cds2, Slc35c1,
Shisa6, Ecpas, Sult2a4, Yipf5, Pmepa1, CK137956, Mmgt1, Tcea2, Elf3, Itgb5, Hspb9, Psen2, Meox2, Desi1, Gm20431, Pnma2, Ppp2r1a, Klhl28, Fam181a, Nup155, B4gat1, Ptma, Ccdc146, Cdt1, Gprin1,
Unc79, Wrap73, Egr4, Fgf18, Mcl1, Dnai1, Gtf3c2, Bahd1, Ctbp2, Polq, Cebpd, Tstd3, St6galnac5, Ppa1, Ctnnd2, Gcnt2, Folh1, Galp, Acaca, Ffar2, Hs3st1, Sirpa, Gm10718, Zfp553, Trip6,
Alg5, Cenpw, Stum, Eef1a1, Spata1, Grm4, Slc30a5, Cxcr4, Pigc, Smim14, Gm37240, Hat1, Sytl2, Armh4, Emd, Npy2r, Ccdc88c, Fcor, Glrx3, Wee1, Slc44a5, Itga9, Fhad1, Zfp748, Cyth2,
Lsm14b, Nacc1, Ndufb9, Trappc2b, Hmgb3, Ppp4r3a, Arhgef28, Atraid, Wbp4, Zfp551, Cdk13, Casz1, Barhl1, Tusc2, Sgcb, Oma1, Vcan, Katnal1, Hdac1, Hip1, Eci3, Rad51ap2, Wasf2, Ndufv3, Upb1,
N4bp2l1, Nsun2, Tal1, Tektl1, Frg1, Pym1, Snd1, H6pd, Krabd3, Polr1d, Rexo5, Anp32b, Npc1, Tesmin, Serpinh1, Pds5b, Atg16l2, Gm19426, Odad1, Stra6l, Dsn1, Bcas2, Acss1, Mrpl45, Mab21l4,
Specc1l, Cplane1, Nhp2, Itgb7, Srsf5, Hs3st2, Wnt5b, Uqcrh, Ing2, Chmp3, Noxa1, Sbds, Tnpo2, Rab43, Ap2s1, Ttc8, Rbm44, Usf3, Lpar1, Cttn, Tmem185a, Nup133, Pgap3, Prkca, Snx11,
Igfbp1, Ssna1, Sgcd, Maea, Zc3h15, Sco1, Lingo2, Mid1, Baiap2l2, Epb41l1, Ube4b, Ctsc, Szrd1, Gne, Cadm4, Pacs1, Lmcd1, Lrig2, Map4, Wdfy2, Abhd18, Vsig8, Senp1, E4f1, Wls,
Esyt3, Brms1l, Slc6a6, Dyrk1a, Ttll11, Amer3, Apba1, Trbj2-5, Or2t45, Wdfy1, Dnajc30, Picalm, Ndufaf1, Srebf1, Rbbp9, Obscn, Osbpl11, Usp49, Them7, Dnajc24, Topbp1, Kcnj8, Dusp26, Mbtps2, Asb15,
Mrm2, Cmtm2a, Cit, Gm11175, Agtr1b, Kcp, Prdm16, Slc30a9, Tor4a, Brox, Sema3d, Plekhb2, Rbpms, Adar, Abhd15, Nhsl1, Hikeshi, Foxf1, Spesp1, Atoh7, Pnpla2, 1700029H14Rik, Rtcb, Golga2, Slk,
Setdb2, Itga4, Ethe1, Pus10, Men1, Kcnk5, Rce1, Tmem184b, Fzd7, Prl2c3, Zbtb34, Napb, Rps6ka6, Crk, Supt7l, Phyhip, Nxn, Nmral1, Catsperd, Pabpc6, Flt3, Prpf4, Hps6, Scaf11, Il11ra1,
Rprd1b, Zbtb7c, Hs6st1, Tbx4, Trmt13, Nme4, Emilin2, Bcl7a, Zfp592, Tex2, Pml, Flt1, Hhip, Ipmk, Terf2, Aqp12, Naa10, Foxq1, Wnt5a, Utp15, Commd1b, Arl5a, Ccng2, Pkn2, Ptprg,
Stard5, Adamts9, Cdk12, G0s2, Efcab11, Chchd6, Pot1b, Gm12258, Tnrc6b, Znrf2, Ankrd37, Fn3krp, Hnrnph1, 2610021A01Rik, Pcdhga9, Rnf145, Cep162, Trmt1l, 4930444P10Rik, C1qtnf4, Adgrb2, Cd200r1, Syk, Zfp442, Rab3c,
Timeless, Ube3c, Hoxa3, Cryaa, Fam78a, Dnajb1, Chd1, Pxmp4, Cep128, Celf1, Nhlh1, Dnm3, Ptcd1, Rps18, Tuba4a, Trak1, Syp, Zpbp2, Prpf3, Slc5a11, Tram1, Runx1t1, Med24, Gpx3, Npm1,
Ddx39b, Spink10, Morn1, Kcnn1, Ccdc77, Zcchc17, Bcl2l1, Lypd3, Stx6, Ndufs3, Syt3, Fubp1, Pomc, Atg5, Gm43552, Cdk2ap2, Ska1, Gm9903, Rnf11, Tmem164, Tab2, Ipo7, Tm2d3, Tgm2, Ckmt1,
Srl, Ppil3, Mfn2, Txnip, Dyrk3, Cdc42se1, Plekho1, Polr2g, Crybb2, Fgfr2, Rnf208, Phrf1, Rnf111, Spns2, Slc50a1, Ak8, Cops8, Itsn1, Paqr4, Fnta, Mlycd, Rilpl2, Sdhaf2, 4933430I17Rik, Nudt17,
Ikzf2, Tlcd1, Mfsd2a, Uqcc1, Dnai7, Wdr72, Fancd2os, Rbsn, Shroom3, A230052G05Rik, Ppp1r12a, Kdm5b, Chsy1, Rnf146, Ssr2, St8sia2, Kpna2, Manf, Ugp2, Phc3, Slc26a6, Znhit3, Gm43720, St3gal5, Slc16a8,
Cln5, Map3k7, Tagln3, Il22ra1, Slc41a2, Relch, Lrrc45, Apoc1, Phlda3, Megf11, Slc5a2, Trmt6, Mtch2, Med22, Atp9b, Ptgir, Prcp, Cyp2w1, Lin52, Ppard, Tgfbr3, Bicd2, Rcbtb2, Sema4b, Gstp2,
Cibar1, Rbbp4, Telo2, Snapc2, Eno4, Chrm2, Msh6, Trim17, Pdpr, Hoga1, Abcg3, Sfxn3, Ubl3, Heca, Zfp11, Ca12, Srr, Atxn1l, Ptpn3, Gtse1, Twist1, Lyrm4, 2010315B03Rik, Arhgef38, H2-Q10,
Lix1l, Slc20a1, Tspan15, Pdp2, Acadl, Tuba1a, Abcd2, Gm9949, Csf2, Atxn1, Hspe1, Osbpl1a, Ctsb, Cfap410, Fastk, Agps, Gcdh, Man2a2, Tspan13, Gm266, Dennd4c, Vax2, Shisal2b, Cct4, Ocln,
Syn3, Xbp1, Fabp3, Poli, Cfap44, Bst2, Mgat3, H3c2, Sema3c, S100a3, Ahdc1, Zfp239, Atp5pb, Kctd12, Ppp4r2, Smad5, Zcchc2, Tmsb15a, Rnf227, Proc, Rsph1, Rtn4, Agbl5, Pdss1, Plaat5,
Dennd3, Gins3, Selenos, Zdhhc5, Itfg1, Or6b3, Nceh1, Pla2g4e, Agpat5, Trim3, Dapk3, Egflam, Zmat3, Nprl2, Slc16a1, Snrnp25, Aqp3, Kif9, Lat, Far1, Cacna1h, Camk4, Mtfp1, Bend5, Otub2,
Six2, Slc22a17, Stam, Vps51, Cfap61, Lrrc4, Thap11, Iqcb1, Scamp5, Ppp1r18, Cks1b, Pafah1b1, Pop4, Ly6h, Ptprf, Pcif1, Vma22, Elovl7, Gpr19, Csnk2a2, Map4k3, Stpg2, Ankrd50, Eri3, Opa3,
Ccdc106, Gpr68, Camk2d, Ufl1, Ccng1, Ywhah, Map3k6, Tent5a, Gm42674, Trp53inp1, Pdcd6ip, Ppp1r36, Gltp, Coil, Bmpr2, Sntg1, Gm1553, Twnk, Gm42688, Ryr3, Prkcb, Nectin3, Tnni1, Prune1, Cdh2,
Gm8206, Esf1, Zbtb14, Rasl10a, Samd14, Rfx1, Ano2, Pepd, Crym, Pik3ca, Usp10, Klhl32, Apbb2, Hoxb3, Fhip2a, Nudt11, Etfa, Wipf1, Pik3c2a, Pomt1, Vil1, Ccdc73, Pcca, Adcy1, Timm8a2,
Etv4, Appl2, Hoxd13, Supt16, Ppp2r3a, Rnps1, Prodh, Pan3, Fars2, Tbl1xr1, Idh1, Spdye4c, Rapgefl1, Tmem170, Bptf, Zfpl1, M1ap, Thumpd3, Lrrn2, Vezf1, Aldh3a1, Gm16181, Tsc1, Zfp740, Zrsr2,
Lacc1, Mertk, Khnyn, Creb3, Dtl, Mlkl, Larp1, Rpl34, Cyp2s1, Tox4, Ddost, C1qtnf3, Otub1, Tpm3, Zfp426, Ntn1, Lin54, Ube2j2, Gatm, Sox12, Adad1, Metap1d, Pts, Slc6a20b, Tepsin,
Zfp94, Igfbp5, Ring1, St7l, Asb13, Jup, Pou2af1, Lsm11, Sh3glb1, Ercc2, Lcat, Slc72a1, Ppip5k1, Rock2, Arhgap39, Nmnat2, Med12, Tet1, Retreg2, Adora2a, Egr2, Ociad1, Cfl1, Pigz, Secisbp2,
D930048N14Rik, Smim10l2a, Mtmr12, Dyrk1b, Tmed9, Nfyc, Pcgf1, Mnat1, Vps13d, 4930519G04Rik, Dhx58, Abcf1, Zswim8, Tmem245, Nrep, Gga2, Cdc16, Efemp1, Lypd6, Dus1l, Hnf1a, Mafa, Nap1l1, Skp1, Hgs,
Zdhhc25, Nudc, Clpp, Rprd2, Rnpepl1, Ski, Zdhhc21, Gprin3, Pip5k1b, Actr1b, Chdh, Hsp90ab1, Usp5, Ripor1, Sdk1, Lrrc8a, Lin7c, Lhb, Ildr2, Gm7008, Ak3, Foxn2, Mmp7, Rnmt, Pard6a,
Sema3g, Cyb5r3, Fn1, Ppp2r3d, Commd10, Usp24, Rpl36a, 2310009B15Rik, Map3k5, Pik3cb, Trank1, Utp3, Greb1, Elovl1, Tgfbi, Asic1, Fsd1, 4930522L14Rik, Mt4, Zfp763, Snai2, Prkci, Itpr2, Nifk, Ptpn6,
Gadd45a, Traf2, Tial1, Trip4, Nqo2, Rxra, Taok3, Acot7, Ubash3a, 5730522E02Rik, Acy1, Enpp4, Yars1, Aplp1, Gmeb2, Celf5, Pcgf2, Mkx, Map1b, Slf2, Arhgap44, S100a13, Cd1d1, Dgkk, Ddx31,
Sco2, Inpp5j, Sim2, Cimip2a, Zfp787, Pdzd8, Timm17a, Yipf3, Trpm2, Sgsh, Acap2, Klhl26, Pgm2, Klhdc10, Cryz, Rmi1, Inpp1, Lrrc40, Mtus2, Sall4, Sorbs2, Crygc, Optc, Topaz1, Ephb3,
Nova2, Cep85, Mzt1, Atp7b, Ptpre, Gtf2ird2, Mgat4b, Gabra1, Mgmt, Fgf10, Slfn5, Rpusd3, Myl9, 4933427D14Rik, Lgals8, Ttc22, Zfp40, Spire2, Anapc5, Ppef2, Ccn2, Tubb3, Ppp1r3f, Adcy7, Cdc7,
Ccdc163, Rab33b, Tacr1, Scn1b, Eif3e, Mical3, Zfand4, Ufm1, Eif3i, Dpm1, Cbln1, Notum, Jak3, Eps8l2, Apod, Psat1, Slc44a1, Pofut4, Dnajc28, Zfp941, Adora2b, Rab5a, Capza1, Rab3il1, Siva1,
Ostc, Foxb2, Trim26, Tet2, Mindy1, Card14, Scel, Flna, Krtap2-22, Far2, Pim3, Thap7, Zfp786, Tex30, Krt33a, Ipo13, 9130008F23Rik, Tesk1, Plekha5, Rab3ip, B4galt1, Cabp7, Mogat2, Ttll10, Slc6a11,
Rbak, Grik3, Lyrm7, Nme7, Fam240a, Usp11, Tspan3, Mthfsd, Ubald2, B3galt1, Polr2b, Exoc3, Lta, Mbnl3, Pm20d2, Gnaq, Dlg4, Lpcat3, Tspan4, Tnfaip2, Nxph3, Stxbp6, Cep20, Rint1, Rfk,
Rbm22, P2rx4, Glmn, Chrna7, Polr1f, Scp2, Nipsnap3a, Ttc9, Efcab14, Idua, Phldb3, Irag2, Derpc, Cmtm1, Dr1, Ubxn10, Tent5c, Elob, Exosc5, Sorcs1, Mmut, Aqr, Ppp1r3e, Vps37c, Fam162a,
Trex2, Pkd1, Ift54, Pon2, Npr2, Dst, Zfp280d, Ntpcr, Emc7, Add3, Serac1, Slc1a1, Fam117b, Tulp1, Serpinb9, Dgki, Rundc3b, Tmem200c, Pdzrn4, Mplkip, Mia3, Ctnna1, Morf4l1, Prmt7, Hmga2,
Brsk2, Fbxl16, Man1a2, Celsr3, Zfp280b, Gtf2a1l, Hsf1, Eef1d, Rabggta, Lmln, Plekhd1, Eps15l1, Polr2l, Atxn7l2, Sphk2, Adamts10, Usp45, Bnc2, Lefty2, Zfp322a, Prkd3, Zfp871, Dnajc5, Kcnc1, Cux1,
Has3, Arl6, Bcl2l12, Dock6, Mvb12a, Get4, Col6a6, Zkscan17, Tmem64, Tmem235, 4930447C04Rik, Traf3, Cfap206, Mrpl9, Zfp704, 2510039O18Rik, Mycn, Fryl, Mta2, Espnl, Cxxc5, Klhl10, Maoa, Scn8a, Pet117,
Gdf9, Fez2, Rap1gap2, Dars1, Gucy1a1, Xndc1, Tmem94, Mthfr, Ifi30, Trib2, Kcng2, Cpt1b, Ccnb1, Adam30, Psma5, Uros, Zfp362, Tmem14a, Tcf19, Jakmip3, Rpl23, 2310057M21Rik, Scamp4, Mycbp, Wdr89,
Hrk, Pld1, Per2, Hs2st1, Man2a1, Ticam2, Rhoj, Sgpl1, Narf, Gm10644, C8g, D7Ertd443e, Aurkb, Mob1b, Alox12, Scamp3, Ablim1, Glrx5, Vamp4, Yif1a, Dnaaf19, Rpsa, Armc5, Hspb1, C1qbp,
Slc29a2, Fam229a, Klhl24, Mall, Leprot, Pdlim4, Rhbdf2, Endov, Dmwd, Plgrkt, Vsir, Pdhx, Pigg, Fkbp6, Cdc14a, Thoc3, Pcm1, Cert1, Tmbim6, Derl1, H2ac11, R3hcc1l, Tmem150c, Fam81a, Smim11,
Fgd2, Mettl15, Dpy30, St8sia1, Ift38, Dscaml1, Bicd1, Psmb4, Cdnf, Alas1, Xpc, Sp4, Pcdhga7, Tank, Hcn4, Ikbip, Sirt1, Cd2bp2, Atm, Ino80e, Ggnbp1, Hrh1, Scyl1, Hdlbp, Resf1,
Fam20b, Igsf9, Rnf144b, Trh, Trp53bp1, Edar, Fitm2, Ncapg2, Psd4, Polr2c, Upp1, Catspere2, Sumf2, Phf5a, Abhd10, Noct, Tgfb1, Pcid2, Trim32, Tubg1, Cpne5, E030030I06Rik, Rab18, Cdk5r1, Ung,
Tap2, Bnip3, Hmgcr, Mob1a, Zfand1, Ap4m1, Fxyd5, Mios, Tgfb3, Sema4g, Zfp101, Cdk2, Tfap2c, Frmd4a, Ccdc112, Osbpl8, Gm4131, Akt2, Hnrnpdl, Klk7, Szt2, Krt16, Cldn6, Gli3, Dmxl1,
Ddi2, Cnih3, Rabif, Ezh1, Mapk8ip1, Dus2, Tmem243, Mpp2, Ganc, Zfp319, Dmtn, Maml1, Tmem11, Fam241b, Trpm7, Elavl3, Zfp81, Prkar2b, Mterf2, Camta2, Canx, Kcnj3, Apeh, Mrtfa, Cdkn2b,
Emc3, Cerkl, Wdr36, Kifap3, Kcnip2, Mxd3, Cnot10, Nkiras2, Dnajc1, Kcnmb3, Lgr5, Arpc2, Sh3glb2, Ddx23, Ca11, Arhgap18, Cenps, Qtman, Mgat5, Il13ra1, Prickle2, Gpr25, Zfp524, Tead3, Cul4a,
Sh3gl1, Osbpl6, Ly6g5c, Itgb8, Cfap210, Zfp810, Cnot4, Lrp1, Son, Fbxo41, Tmem237, Nobox, Pelo, Fxyd3, Satb1, Syvn1, Pitpnm1, Palld, Cd99l2, Pdia3, Ppp4r4, Hcrtr1, Mboat2, Pcyt2, Mtch1,
Mmd2, Eid1, Podxl2, Th, Ids, Mrps31, Spmap2l, Speg, Zfp579, Pdzd2, Morf4l2, Tubgcp6, Lnpk, Acot4, H2ac4, Syce1, Dapk2, Rpl28, Septin3, Ptpn12, Elk4, Ankrd33b, Sys1, Gem, Pcmtd2,
Hsph1, Epha8, Dnajc5g, Cblc, Mtnd6, Mvp, Utp20, Tardbp, Crtc2, Foxa2, Atp1a3, Faap24, Usp19, Abhd2, Adck2, Prpf40a, Xpo1, Dmgdh, Lmnb1, Jakmip1, Ppia, Recql4, Id4, Pabir1, Mymx,
Slc7a10, Cep95, Kcnh1, Gng14, Cnn2, Zdhhc8, Sf3a2, Mycl, Smarce1, Mapk6, Blvra, Hps1, Spsb1, Tmem98, Lrrc15, Ercc6l, Samd4, Ankrd26, Pals2, Sec22a, 7530416G11Rik, Aatf, Akap12, Vps29, Tlcd3a,
Bcl3, Slco2a1, Hck, Ints12, Bsg, Snx4, Snx14, Foxs1, Myb, Ubp1, Echs1, Stk33, Nin, Aldoart2, Slain1, Pnpt1, Dnajc2, Crtac1, Atp6v0a1, Ppcdc, Fbxo43, Tprn, Exd1, Rnf114, Gns,
D3Ertd751e, Ppp1r14bl, Tmc4, Hhipl2, Fam50a, Tmem14c, Med25, Npas2, Abcc6, Pafah1b3, Htra3, Cnga3, Top3b, Kcnj6, Thada, Gm10190, Zup1, Gchfr, Smim12, Slc29a3, Ypel2, Safb2, Ywhaq, Arhgef6, Mfn1,
Sdk2, Pom121, Nek6, Dmkn, Ric1, Arhgef26, Xpo5, Pdlim5, Stard4, Dbf4, Ca13, Ell2, Nkd2, Timcc, Rtn1, Gstcd, Gfra3, Batf, Vcl, Foxn3, Npcd, Hoxd4, Slc10a3, Cebpa, Kiaa1522,
Slc2a9, Gyg1, Usp35, 6430550D23Rik, Ccdc38, Tpcn1, Abhd4, Col26a1, Zbtb8os, Zfp653, Slx4ip, Hes2, Zbtb42, Msh3, Reep5, Abcb8, Rasl11a, Glipr1l2, Prcc, Morc2a, Rspo1, Smc3, Tnfaip3, Camk2g, Zfp784,
Usp36, Mettl26, Bap1, 9230112D13Rik, Cldn14, Zfp382, Tdrp, Dnajc4, Cirsr, Tmem59, Thg1l, Atxn7l3, Zfp296, Hsd17b7, Adipor2, Dcdc2a, Septin4, Polr2e, Ccnd2, Rps19bp1, Slc35e3, Tigd3, Abt1, Urb2, Bmp2k,
Myef2, Hilpda, Sephs1, Tmem107, Pax1, Otp, Adgra3, Fzr1, Ghr, Bpifb5, Tspoap1, Kcnh7, Pum1, Cse1l, Slc36a4, Nrbp2, Nlrp6, Ngly1, Hmgcl, Cpeb1, Oplah, Krtap10-25, Magi3, Cenpu, Gramd2a,
Pdzrn3, Zbtb49, Dnmt1, Eif4h, Larp6, Hapln2, Fanci, Ephb4, Ddx11, Fam13c, Yy1, Tmem39b, Tpi1, Ccdc127, Cisd1, Spata2, Prkrip1, Amigo2, Tifa, Agtpbp1, Spock1, Suv39h1, Hap1, Gad1, Zfp113,
Zfp422, Idnk, Clint1, Gbe1, Orc1, Fzd6, Cfap69, Tbc1d16, Hk2, Ppm1m, Pip5kl1, Tmpo, Prkar1b, Lats2, Zfp655, Ap2a2, Gtf3c3, Gm26938, Tsen2, Uqcc6, Zfp790, Kcnh8, Wdr26, Pabpc2, Bad,
Bop1, Nfix, Syt14, Sh3gl3, Klhl35, Hif3a, Slu7, Gm5148, Lsg1, Fam171a2, Mms19, Garin1b, Rnf41, Coxfa4l3, Shisa7, Adprm, Figla, Glud1, Itgb1, Mapk8, Trap1, Kansl1l, Gm20390, Trappc14, Lmtk2,
Dnajb9, Psmd5, Mybbp1a, Txndc5, Dtd1, Htr5a, Usp39, Gosr1, Clptm1l, P2ry1, Cpne1, Tfb1m, Ptch1, Zfp207, Dcun1d2, Ddx27, Cbx1, Tbx3, Tars2, Ndnf, 4933408J17Rik, Rps5, Krt18, Slc44a4, Cdhr3,
Dynlt4, Ap3s2, Fancd2, Fastkd3, Disp3, Nadk2, Prrx2, Lgalsl, Rbfox3, Slc34a2, Exosc9, Chsy3, Tgtp1, Lipt2, Crnkl1, H2bc9, Hnrnpl, Aqp6, Ddx10, Fam78b, Tnfrsf11a, Arid1b, Ltk, Mlh3, Insyn1,
Arrdc3, Cd63, Frmpd4, Kirrel3, Mcm7, Ankrd9, Cflar, Gykl1, Slco3a1, Nck1, Prss36, Pcbd1, Acp3, Ppat, Ska3, Tsacc, Idi1, Flrt2, Aff1, Glmp, Ascc2, Vangl2, Ptf1a, Timm9, Bmal2,
Pnma3, Pofut2, Drc3, Slc25a31, Alkbh3, Bfar, Brip1, Spns1, Rab11fip5, Tex29, Tmem192, Kat14, P3h1, Pask, Strip2, Gusb, Tmem191, E230025N22Rik, Kcnma1, Lrrc27, Suv39h2, Litaf, Filip1, Acaa2, Reep6,
Hrh2, Tmtc1, Sem1, Timm10, Slc26a2, Atrx, Snrnp35, Prag1, Spart, Sohlh2, Acat2, Prr14l, Serp1, Coa5, Sharpin, Fnip1, Polg, Asrgl1, Glyr1, Tmem50a, Gm10941, Slc16a3, Flot2, Coxfa4, Aatk,
Ankrd27, Saraf, Kcnd3, Epha10, Slc37a2, Hars1, Cd47, 9530068E07Rik, Ankrd13d, Tsr2, Sp7, Paqr5, Hcn3, Ppp2r5b, Adamts12, Emc6, Atcay, Ndfip2, Zfp850, Fbxo21, Mocs1, Fut7, Htr6, Dusp18, Itga2b,
Zswim6, Lrrd1, Plin5, Cxcl16, Dlg2, Erbb2, Tbc1d20, Eprs1, Kcnn2, Rrn3, Nkpd1, Gadd45gip1, Rbm18, Gpx4, Slc6a21, Josd2, Atp8a1, Iscu, Prkar2a, Kif3c, Tmed1, Sox30, Zfp507, Il17c, Laptm4b,
Ppp2cb, Zan, Als2cl, Rbmxl1, Ksr2, Fa2h, Fmnl2, Hepacam2, Ctsa, Whrn, Brd3, Atp2c2, Jak2, Nudt16, Fyn, Col1a1, Med16, Mical1, Sema6c, Thrb, Sart3, Syna, Anks1b, Syndig1, Hk1,
Jazf1, Lmtk3, Arl10, Slc12a8, Fezf1, Sfr1, Lzts2, Rpp25, Mterf4, Bend6, Gipc1, Unc13a, Cntn4, Rsrc1, Jmjd1c, Kntc1, Gata6, Eya2, Phb1, Scrib, Gm42878, Foxf2, Tacr3, Smg5, Aup1,
Clstn2, Slc1a7, Ap2m1, Atp2b2, Zfp68, Sirt7, Ptchd4, Patl1, Rerg, Hic2, Rnf149, Gnb3, Pax8, Nthl1, Rpl39l, Bsdc1, Tradd, Mtfr1l, Pdcl3, Galk2, Map1lc3b, Ctnna3, Gm20715, Pbx1, Jarid2,
Zfp758, D17H6S53E, Kcnc3, Hoxb7, Kmt5a, Inafm2, Ankzf1, Zc3h8, Apaf1, Stau2, Scand1, Lrrc24, Acvr1c, Ranbp2, Cep97, Vcpkmt, Tm9sf4, Zfp467, Ccdc34, Crip1, Dennd2a, Trim66, Pfkfb1, Camkmt, Nr2f1,
Atp5pf, Zbtb1, Galnt2, Cercam, Adgrl1, U2af1, Nup85, 9030612E09Rik, Foxj2, Dusp8, Tmem147, R3hdml, Pigh, R3hdm2, 1700001O22Rik, Mb21d2, Chd7, Htatip2, Zfp248, Pik3ip1, Col16a1, Ncbp3, Dctpp1, Csf1, Rorc,
Slc7a6, Ankrd34b, Thap12, Aasdh, Iqgap1, Pank1, Gdf10, Nipal3, Acat1, Gpi1, Dcaf10, Maco1, Hdhd2, Tob2, Unc93a, Begain, Plxna3, Tbc1d13, Cdk5, Il17rc, Prdx1, Slc25a5, Tspan2, Ippk, Haspin,
Erich5, Gpr137b, Fez1, Trim2, Npr1, Ric8b, Tex26, Slit2, Eif1ax, Tsr3, Eef1akmt1, Srxn1, Gramd2b, Oas3, Aif1l, Poglut1, Cep63, Myadml2, Rin3, 1110004F10Rik, 3110070M22Rik, Tor1b, Tfg, Stx12, Asf1b,
Tdrd7, Ptpn11, Fance, Slc6a12, Wfdc2, Scara3, Podnl1, Syngr2, Tmem248, Cnksr3, Mettl18, Sprtn, Adsl, Zfp532, Wdr70, Npm3, Map6d1, Mrps24, Fyb2, Ceacam19, Tvp23b, Lrrc71, Knstrn, Nsmce4a, Rpl3,
Il12rb2, Stk38l, Prss50, Tlx2, Ccno, Tcp1, Ovca2, F2rl2, Snurf, Npr3, Lypd6b, Myrip, Rhoa, Hkdc1, Rpl4, Xrcc3, Edf1, Fat1, Gata5, Lins1, Pdxdc1, Cdc20b, Dab2ip, Meis1, Elfn2,
Oxld1, Tigd5, Nbn, Sri, Mapkapk5, Clhc1, Tmem59l, Bnip3l, Ndn, Nlk, Plekhg3, Wdr83, Poc1b, Eif1, Senp3, Clec2l, Gm28038, Tcf4, Xrcc6, Pebp1, Rexo4, Fgf12, Noazfp, Tmem47, Gsdmd,
Cyth1, Eln, Fam187b, Chrd, Bbs12, BC025920, Cnnm2, Cdip1, Ntng2, Ap1s1, Stard9, Ercc3, Dlk2, Baiap3, Tatdn3, Oga, Fbxo31, Wdr43, Ctxn2, Mphosph10, Acox3, Cgn, Dtx3l, Rfx8, Cdk1,
Lyrm2, Ankrd10, Zfp114, Ctxnd1, Sorcs2, Wbp11, Fndc3a, Gng10, Fbxl9, Map7, Tbrg1, Rab27a, Pcp4l1, Dynll1, Zfp7, Wnt10b, P4ha3, Peg12, Ehmt1, Golga3, Jmjd4, Foxc2, Bcat2, Bcar1, Gmcl1,
Fgd1, Gm20661, Net1, Srpk1, Marchf3, Plin4, Snx25, Man2b2, Svbp, Akap17b, Abcd3, Wrn, Spata33, Dnajb6, Tspyl2, Tbcd, Rffl, Pyroxd1, H2-Q2, Capza2, Adgrg5, Rps6kc1, Stard13, Pdf, 2310022A10Rik,
Arhgap45, Zxdc, Slc25a30, Bub1b, Lyplal1, Lpin1, Lama5, Cep44, Dym, Gtf2e2, Pomgnt1, Wdr91, Gpr101, Slf1, Kank4, Xpnpep1, Sptbn1, Rab9, Amph, Gm28047, Atp5po, Capns2, Arhgap26, Scamp2, Sack1a,
Pdpn, Wdr53, Hycc1, Hspa1b, Cnih4, Mrm3, Gm9936, Ubn2, Nim1k, Srrm2, Osr1, Mettl8, Pawr, Rbmx2, Ap1g1, Gm13889, Mycbp2, Cdiptos, Ppp1r13b, Gp1bb, Vma12, Gm2974, Hnrnpd, Axin1, Or4x6,
Plcxd2, Gjb2, Pan2, Rpl21, Btf3, Zscan12, Ddias, Igfn1, Imp4, Aifm1, Foxred1, Acsbg1, Srd5a1, Rad54l, Vwa5b2, Tk2, Tmem126a, Tm6sf2, Kri1, Abtb1, Cdc34, Tgfbr1, Abca2, Mark3, Rad9a,
Zfp85, Trim45, Uchl1, Ube2ql1, Smoc1, Tdh, Pomk, Esrrb, Lif, Rlf, Pcbp3, Cdc40, Fam149b, Fut9, Kif1b, Rnf17, Loxhd1, Dok4, Nudt14, Brd4, Taf8, E130116L18Rik, Ift25, Rbm27, Eif2s1,
Hmgn2, Fkbp1a, Nudt4, Sesn2, Cox5b, Disp1, Sympk, Ptpdc1, Tbc1d14, Txlna, Jade3, Trpc6, Iftap, Gtf3c4, Ccdc169, Ghrhr, Vti1b, Mettl6, Rnf115, Ch25h, Brwd1, Eps15, Trhde, Cbfa2t3, Plekhg4,
Gpc3, Accs, Prpf8, Adgb, Chst5, Mrps2, Anapc16, Dnaja4, Usp29, Taf7l2, Rab39a, Nipal2, Klhl25, Col4a3, Cspp1, Kbtbd2, Bcl2, Irf7, Crb3, Inpp5k, Psma8, Nell2, Ncbp2, Cracr2b, Hykk,
Kcna4, Tlk2, Afg1l, Ccdc134, Miga1, Oxnad1, Smarcb1, Syne3, Trak2, Gm10778, Pak6, Mrps27, Gabrb1, Pex3, Mphosph9, Asb7, Notch4, Arfgef3, Mif4gd, Fgf1, Ifi35, Sec24c, Lrrc75a, Usp2, Prcd,
Dennd2d, Eif4e2, Igfals, Acvr2a, Frrs1l, S100pbp, Erc1, Rgl1, Rpl30, Actn1, Rnf6, Syne1, Aprt, Crls1, Wfdc3, Penk, Mix23, Pdlim7, Brpf1, Ttyh3, Sack1h, Nme2, Dach2, Espl1, Fam222b,
Fam110c, Sac3d1, Cyb5b, Rab22a, Cep19, Ube2c, Eml6, Rtn4r, Plvap, Rec8, Tspyl3, Acad10, Smim26, Nt5m, Lhpp, Plcl1, Atp11c, Txnl4a, Cdk10, Gm10717, Hcfc2, Creb1, Onecut3, Maff, Tmem132e,
Lmo1, Pter, Haus4, Chtf18, Cep70, Zfyve27, Rexo2, Ssu72, Tfdp2, Agap1, Rnf144a, Mogs, Zfp560, Nfkbie, Npb, Abhd14a, Nsmaf, Mrnip, Aox4, Pfas, Fabp5, Fdx1, Tmem141, Psph, Ca2,
Smg8, Nans, Cpz, Ggt5, Gm5113, Miga2, Eepd1, Ntng1, Pcdh11x, Pnkd, Ndufb5, Casp7, Ddx50, Znrf3, Snca, Cd320, Slc44a2, Scn3b, Pttg1ip, Papola, Tpd52l1, Als2, Trpv4, Ppox, Asb1,
Whamm, Rap1b, Kcnt1, Gpr173, Nup50, Eef1akmt3, Ccdc157, Col7a1, Fhl4, Alg11, Senp5, Pkib, Ccdc162, Pakap, Ccdc148, Wif1, Dclre1c, Czib, Mctp1, Phka1, Pitpnm2, Anp32a, Gtf2a2, Nupr1, Fam90a1b,
Ube2m, Mkrn1, Nip7, Actr6, Myocd, Prr18, Rplp1, Rgs7, Fbn1, Vwa2, Ppm1a, Wnt11, Il10rb, Pcdh19, Igsf11, Lca5l, Plk3, Stx1a, Stard7, Ostf1, Aspa, Mcu, Irf5, Larp4b, Fxr2,
Dhx16, Tmem25, Gm5464, Nars1, Gna15, Rabac1, Cadm3, Dpcd, Cnn3, Arhgap21, Dgat1, Slit3, Slc17a9, Kctd15, Fbxo2, Eif2b5, Ntrk1, Fus, Lurap1, Sh3rf3, Hist1h2ap, Pnkp, Atp5pd, Tfb2m, Abi2,
Sox9, Tlr5, Wdr12, Hook1, Gapvd1, Armc6, Zfp449, Rab3gap1, Gpat2, Klhl29, Wfdc1, Cers3, Zfand3, Cetn1, Tctn3, Cyp1a1, Ublcp1, Rgs20, Nup58, Lyzl6, Ppp1r27, Nr1d2, Zfp866, Nppb, Spc24,
Pgk1, Scnn1b, Matn4, L3mbtl3, Pheta2, Spred1, Hapln3, Arhgef25, Cdhr1, Alpl, Cenph, Fkbp5, P2rx1, Ddx54, Erlin1, Zfp2, Gins4, Foxi3, Pag1, Zfp707, Pafah2, Pisd, Degs1, Frem2, Ndufa3

Transcription factor: Dppa4 (developmental pluripotency associated 4)
